Gene list: Embryonal Carcinoma
Species: Homo sapiens
Database: Enrichr library DisGeNET
Set type: genes associated with a disease
Resource: https://www.disgenet.org

Genes (204):
TCN2, IL6, MIB1, KLF6, HOXB4, STK17A, H4C12, MMP2, PLSCR4, NR5A2, TRIM32, RBL2, IL23A, MIR371A, RCC1, CDKN2A, HTC2, TP63, B2M, HPX, HOXB6, BSG, CASP3, FGF2, HOXB9,
HOXB2, CASP8, CBX7, H4C11, CRIPTO3, H4C3, SLC22A3, LIF, FAS, F9, JAG2, VIM, FUT4, TLR4, POU5F1, SPARC, BCL2, GHS, APP, BMP4, GAL, GTF2A1, MCL1, DTL, HOXB8,
NR2F1, SPANXC, IGHV1-12, H4C1, PDGFRA, RAB3GAP1, ZNF654, HMGA2, ERF, ANKRD36B, PRKACG, HOXB7, TBP, EGFR, NOLC1, TBX1, MIR183, CD46, POU2F1, H4C9, CCND2, CEBPB, SOX17, ZNF354A, GTF2A2,
HSP90B1, HOXB@, CCNA2, FGF4, KRAS, GPC3, SINHCAF, EWSR1, SPAG1, MOK, CRIPTO, POU5F1P3, DPPA4, EPO, TSC2, MIR302B, NME2, H4C13, HDAC1, LEFTY2, BRAF, IFNG, TP73, DDX3Y, SLC5A5,
HOXB5, NODAL, CBX3, IFNB1, HOXB3, CHEK2, DNMT1, CREG1, CDKN1B, PRAME, NANOG, TNFRSF8, FXYD5, REG1A, PTEN, VCL, SOX2, MIR134, FGF23, TP53, DNMT3L, SPANXA1, GSTP1, RARB, KRT18,
HMGA1, CDK16, TPD52, FZD7, CCND1, ETV6, ZNF202, FOXO1, TNFSF8, OTX2, CDKN3, PCNA, CDK15, SLC22A1, MDM2, H4C2, SNAI1, PPBP, TLK1, WNT5A, PBK, NRIP1, CDK4, H4C4, BMP2,
NOTCH1, HOXB1, KIT, MKI67, EMB, GLI1, GAP43, MOS, KDM3A, CILK1, AFP, WNT2B, FGF9, NLRP7, FGFR4, HOXA@, CALCA, MAP3K14, TNFRSF10A, FOXM1, ESRG, PODXL, TNFRSF10B, SPANXA2, TH,
HLA-A, FGF8, CDKN2D, ZFP42, ARHGAP24, TCF3, PAX6, H4C8, MYD88, SPP1, DDX4, CAPG, H4C6, H4C16, DNMT3B, H4C15, RTL10, PTCH1, IGF1, CXCL12, H4C14, DES, TRRAP, EGF, H4C5,
RXRB, BGLAP, MDK, VCP
